# phosphatidylinositol-3,4-bisphosphate binding

Organism: Mus musculus
Source: Gene Ontology annotations
Aspect: molecular function
Evidence codes: IBA biological aspect of ancestor; IDA direct assay; IEA electronic annotation; IMP mutant phenotype; ISO sequence orthology; ISS sequence or structural similarity

Binding to phosphatidylinositol-3,4-bisphosphate, a derivative of phosphatidylinositol in which the inositol ring is phosphorylated at the 3' and 4' positions.

Genes annotated directly (15):
- Adap2 (ArfGAP with dual PH domains 2): enables, ISS; ISO
- Anxa8 (annexin A8): enables, ISO
- Gab2 (growth factor receptor bound protein 2-associated protein 2): enables, IDA PMID:16456001
- Irgm1 (immunity-related GTPase family M member 1): enables, IDA PMID:19620982
- Kif16b (kinesin family member 16B): enables, ISS; ISO
- Myo1g (myosin IG): enables, IDA PMID:23038771
- Pla2g4e (phospholipase A2, group IVE): enables, IDA PMID:24413173
- Plek2 (pleckstrin 2): enables, IDA PMID:11001876; IDA PMID:17008542
- Plekha2 (pleckstrin homology domain containing A2): enables, IDA PMID:11001876; IBA; IEA; ISO
- Plekha4 (pleckstrin homology domain containing A4): enables, IBA; ISO
- Rag2 (recombination activating gene 2): enables, IDA PMID:15964836
- Rs1 (retinoschisis (X-linked, juvenile) 1 (human)): enables, IDA PMID:17325137
- Sh3pxd2a (SH3 and PX domains 2A): enables, IMP PMID:12615925
- Ttpa (tocopherol (alpha) transfer protein): enables, IDA PMID:23599266
- Washc2 (WASH complex subunit 2): enables, ISO

Genes annotated directly: enables, IEA; ISO (7):
- Mapkap1 (mitogen-activated protein kinase associated protein 1)
- Hip1 (huntingtin interacting protein 1)
- Akt1 (Akt serine/threonine kinase 1)
- Commd1 (COMM domain containing 1)
- Hip1r (huntingtin interacting protein 1 related)
- Plek (pleckstrin)
- Arap3 (ArfGAP with RhoGAP domain, ankyrin repeat and PH domain 3)

Genes annotated directly: enables, IBA; IEA; ISO (4):
- Dapp1 (dual adaptor for phosphotyrosine and 3-phosphoinositides 1)
- Plekha1 (pleckstrin homology domain containing A1)
- Sestd1 (SEC14 and spectrin domains 1)
- Zfyve1 (zinc finger, FYVE domain containing 1)

Genes annotated directly: enables, ISS; IEA; ISO (4):
- Ncf1 (neutrophil cytosolic factor 1)
- Obscn (obscurin, cytoskeletal calmodulin and titin-interacting RhoGEF)
- Phlda3 (pleckstrin homology like domain, family A, member 3)
- Fchsd2 (FCH and double SH3 domains 2)

Identifier: GO:0043325
Parent terms: is a phosphatidylinositol bisphosphate binding
